# synaptic transmission, serotonergic (GO:0099153)

Organism: Mus musculus
Source: miEAA, GO Annotations indirect mature

microRNAs (2):
mmu-miR-190a-5p, mmu-miR-9-5p
